Organism: Homo sapiens
Source: GenCC gene-disease validity submissions

Genes (1):
- TMEM43 (transmembrane protein 43): limited (autosomal dominant, Ambry Genetics); limited (autosomal dominant, Labcorp Genetics (formerly Invitae)) PMID:34050020

Disease: auditory neuropathy, autosomal dominant 3
Identifier: MONDO:0859235
